enzyme-directed rRNA pseudouridine synthesis
Escherichia coli K-12, Gene Ontology annotations

The intramolecular conversion of uridine to pseudouridine during ribosome biogenesis where the enzyme specifies the site that becomes pseudouridylated without using a guide RNA.

Identifier: GO:0000455
Parent terms: is a rRNA pseudouridine synthesis
Aspect: biological process
Evidence codes: IBA biological aspect of ancestor; IDA direct assay; IEA electronic annotation; IMP mutant phenotype

Genes annotated directly (8):
- rluC (23S rRNA pseudouridine(955/2504/2580) synthase): acts upstream of or within, IMP PMID:9660827; IDA PMID:9843401 | involved in, IBA; IEA
- truC (tRNA pseudouridine(65) synthase): involved in, IBA
- rluF (23S rRNA pseudouridine(2604) and tRNA(Tyr) pseudouridine(35) synthase): acts upstream of or within, IMP PMID:11720289 | involved in, IBA; IEA
- rluA (23S rRNA pseudouridine(746) and tRNA pseudouridine(32) synthase): acts upstream of or within, IMP PMID:10383384 | involved in, IBA
- rsuA (16S rRNA pseudouridine(516) synthase): involved in, IMP PMID:10376875; IBA; IEA
- rluD (23S rRNA pseudouridine(1911/1915/1917) synthase): involved in, IMP PMID:9814761; IBA; IEA
- rluB (23S rRNA pseudouridine(2605) synthase): acts upstream of or within, IMP PMID:11720289 | involved in, IEA
- rluE (23S rRNA pseudouridine(2457) synthase): acts upstream of or within, IMP PMID:11720289 | involved in, IBA
